# pentose-phosphate shunt (GO:0006098)

Organism: Homo sapiens
Source: miEAA, GO Annotations indirect mature

microRNAs (86):
- hsa-let-7b-5p
- hsa-let-7e-5p
- hsa-miR-1-3p
- hsa-miR-106b-3p
- hsa-miR-124-3p
- hsa-miR-1260b
- hsa-miR-1302
- hsa-miR-142-3p
- hsa-miR-143-3p
- hsa-miR-148b-3p
- hsa-miR-149-5p
- hsa-miR-15a-5p
- hsa-miR-15b-5p
- hsa-miR-16-5p
- hsa-miR-181a-5p
- hsa-miR-191-5p
- hsa-miR-195-5p
- hsa-miR-206
- hsa-miR-2115-5p
- hsa-miR-222-3p
- hsa-miR-2467-3p
- hsa-miR-26a-5p
- hsa-miR-26b-5p
- hsa-miR-30c-5p
- hsa-miR-30e-5p
- hsa-miR-3180-5p
- hsa-miR-331-3p
- hsa-miR-335-5p
- hsa-miR-339-5p
- hsa-miR-34a-5p
- hsa-miR-3664-3p
- hsa-miR-3670
- hsa-miR-3678-3p
- hsa-miR-373-3p
- hsa-miR-4283
- hsa-miR-4298
- hsa-miR-4433a-3p
- hsa-miR-452-5p
- hsa-miR-4648
- hsa-miR-4659a-3p
- hsa-miR-4659b-3p
- hsa-miR-4676-3p
- hsa-miR-4685-5p
- hsa-miR-4708-5p
- hsa-miR-4711-3p
- hsa-miR-4768-3p
- hsa-miR-4770
- hsa-miR-484
- hsa-miR-5002-5p
- hsa-miR-504-3p
- hsa-miR-516a-3p
- hsa-miR-516b-3p
- hsa-miR-520a-5p
- hsa-miR-525-5p
- hsa-miR-526b-5p
- hsa-miR-541-3p
- hsa-miR-548av-3p
- hsa-miR-548g-3p
- hsa-miR-571
- hsa-miR-579-3p
- hsa-miR-6088
- hsa-miR-615-3p
- hsa-miR-627-3p
- hsa-miR-654-5p
- hsa-miR-664b-3p
- hsa-miR-670-3p
- hsa-miR-6728-3p
- hsa-miR-6740-3p
- hsa-miR-6769a-5p
- hsa-miR-6769b-5p
- hsa-miR-6798-5p
- hsa-miR-6805-5p
- hsa-miR-6837-5p
- hsa-miR-6846-5p
- hsa-miR-6848-5p
- hsa-miR-6867-5p
- hsa-miR-6875-3p
- hsa-miR-7113-5p
- hsa-miR-7162-5p
- hsa-miR-8089
- hsa-miR-892a
- hsa-miR-892c-3p
- hsa-miR-92a-2-5p
- hsa-miR-92a-3p
- hsa-miR-92b-3p
- hsa-miR-943
